RTN3 (Homo sapiens): relations recorded in curated interaction databases

RTN3 interacts with AGR2 (BioGRID) [PMID 30575818]; AGTR1 (IntAct/BioGRID) [PMID 28298427]; ANKRD28 (BioGRID) [PMID 35831314]; ARL6IP1 (BioGRID) [PMID 35271311]; ARL6IP5 (BioGRID) [PMID 33961781]; ATL3 (IntAct/BioGRID) [PMID 26496610, 35271311]; ATP1B3 (BioGRID) [PMID 26344197]; ATP2A1 (BioGRID) [PMID 34079125]; BACE1 (IntAct/BioGRID/HPRD) [PMID 15286784, 16965550]; BACE2 (IntAct) [PMID 16965550]; BCAP31 (BioGRID) [PMID 34079125]; BCAR3 (IntAct) [PMID 17353931]; BCL2 (BioGRID) [PMID 17191123]; BIRC3 (BioGRID) [PMID 30948266]; CBL (BioGRID) [PMID 36470425]; CCR2 (IntAct/BioGRID) [PMID 28298427]; CCR8 (IntAct/BioGRID) [PMID 28298427]; CDC42 (BioGRID) [PMID 31871319]; CDIPT (IntAct/BioGRID) [PMID 25416956]; CERT1 (IntAct/BioGRID/HPRD) [PMID 16189514, 29892012, 31515488]; CFTR (IntAct) [PMID 36012204]; CKAP4 (BioGRID) [PMID 34079125]; COPA (BioGRID) [PMID 35271311]; COPB2 (BioGRID) [PMID 35271311]; COPE (BioGRID) [PMID 35271311].
RTN3 interacts with COPG2 (BioGRID) [PMID 35271311]; COPZ1 (BioGRID) [PMID 35271311]; CTBP1 (IntAct) [PMID 31041561]; DCTN2 (BioGRID) [PMID 34079125]; DERL1 (BioGRID) [PMID 34079125]; DERL2 (BioGRID) [PMID 33961781]; DHCR24 (BioGRID) [PMID 33961781]; DNAJC1 (BioGRID) [PMID 33957083]; DOCK7 (BioGRID) [PMID 35271311]; DRD2 (IntAct/BioGRID) [PMID 28298427]; E2F1 (BIND) [PMID 12808131]; EMC7 (BioGRID) [PMID 33961781]; EMD (BioGRID) [PMID 34079125]; ESYT1 (BioGRID) [PMID 33961781]; ESYT2 (BioGRID) [PMID 33961781]; FAM241A (BioGRID) [PMID 33961781]; FAM241B (BioGRID) [PMID 33961781]; FGFR1 (BIND/BioGRID/HPRD) [PMID 15117958]; FHIP1B (IntAct/BioGRID/HPRD) [PMID 16189514]; FXR2 (IntAct/BioGRID/HPRD) [PMID 16189514]; GABARAP (BioGRID) [PMID 31006538, 32620754]; GABARAPL1 (BioGRID) [PMID 31006538]; GJD3 (BioGRID) [PMID 34079125]; GLP1R (BioGRID) [PMID 26272612]; GOLT1B (BioGRID) [PMID 33961781, 35271311].
RTN3 interacts with GPR152 (IntAct/BioGRID) [PMID 32296183]; GPR35 (IntAct/BioGRID) [PMID 28298427, 33961781]; HMOX2 (BioGRID) [PMID 33961781]; HNRNPL (BioGRID) [PMID 28611215]; HSD17B11 (BioGRID) [PMID 34079125]; HSD3B7 (BioGRID) [PMID 34079125]; IFITM3 (BioGRID) [PMID 33961781, 34709727]; ITGB1 (BIND) [PMID 15117958]; KDSR (BioGRID) [PMID 33961781]; LETMD1 (BioGRID) [PMID 33961781]; LMBR1L (BioGRID) [PMID 31073040]; LMNA (BioGRID) [PMID 24623722]; LNPK (BioGRID) [PMID 34079125]; LRRC59 (BioGRID) [PMID 32788342, 34079125]; MAPT (IntAct) [PMID 35063084]; MAX (BIND) [PMID 12808131]; MEF2C (IntAct) [PMID 31413325]; MITD1 (IntAct/BioGRID) [PMID 32296183]; MMP15 (BioGRID) [PMID 33961781]; MSMO1 (BioGRID) [PMID 33961781]; NAGPA (BioGRID) [PMID 33961781]; NDRG4 (IntAct/BioGRID) [PMID 26871637]; NUP155 (BioGRID) [PMID 34079125]; OPTN (IntAct) [PMID 20195357]; PANX1 (BioGRID) [PMID 34079125].
RTN3 interacts with PARP2 (IntAct) [PMID 21812934]; PFN1 (BioGRID) [PMID 34079125]; PGAP4 (BioGRID) [PMID 33961781]; PGRMC1 (BioGRID) [PMID 35271311]; PLA2G4A (BioGRID) [PMID 35831314]; PLEKHA4 (BioGRID) [PMID 31091453]; PLEKHF2 (IntAct/BioGRID/HPRD) [PMID 16189514]; PLN (IntAct/BioGRID) [PMID 32296183]; POMK (IntAct/BioGRID) [PMID 32707033]; PPP2R3C (IntAct/BioGRID) [PMID 25416956]; PRKN (BioGRID) [PMID 35256949]; PRTFDC1 (BioGRID) [PMID 22939629]; PTPN1 (BioGRID) [PMID 32877691]; PTPN9 (IntAct/BioGRID/HPRD) [PMID 16189514, 25416956, 31515488, 32296183]; PTRH2 (BioGRID) [PMID 33961781]; RAB11A (BioGRID) [PMID 34079125]; RAB33A (IntAct/BioGRID/HPRD) [PMID 16189514]; RAB35 (BioGRID) [PMID 34079125]; RAB3B (BioGRID) [PMID 34079125]; RAB7A (BioGRID) [PMID 34432599]; RAB9A (BioGRID) [PMID 34079125]; RABAC1 (BioGRID) [PMID 33961781]; RAC2 (BioGRID) [PMID 31871319]; REEP4 (BioGRID) [PMID 35271311]; REEP5 (BioGRID) [PMID 34079125, 35271311].
RTN3 interacts with REEP6 (BioGRID) [PMID 35271311]; RETREG3 (BioGRID) [PMID 33961781]; RHOA (BioGRID) [PMID 31871319]; RIGI (BioGRID) [PMID 34313226]; RMDN2 (IntAct/BioGRID) [PMID 32296183]; RNF31 (IntAct/BioGRID) [PMID 30561431]; RNF4 (BioGRID) [PMID 29180619]; RPN1 (BioGRID) [PMID 34079125]; RPN2 (BioGRID) [PMID 34079125]; RPS27A (HPRD) [PMID 12682062]; RTN1 (BioGRID/HPRD) [PMID 15286784, 33961781]; RTN2 (BioGRID/HPRD) [PMID 15286784, 33961781]; RTN4 (IntAct/BioGRID/HPRD) [PMID 12811824, 15286784, 16189514, 25416956, 28514442, 32296183 and 2 more]; SACM1L (IntAct/BioGRID) [PMID 32296183]; SCAMP2 (BioGRID) [PMID 33961781]; SCAMP3 (BioGRID) [PMID 33961781]; SEC61B (BioGRID) [PMID 34079125]; SEC62 (BioGRID) [PMID 32788342, 34079125]; SHANK3 (IntAct/BioGRID) [PMID 21653829]; SIGMAR1 (BioGRID) [PMID 33961781]; SLC15A4 (IntAct) [PMID 32433612]; SLC25A46 (BioGRID) [PMID 32877691]; SLC30A3 (IntAct/BioGRID) [PMID 32296183]; SLC30A8 (IntAct/BioGRID) [PMID 32296183]; SLC38A1 (IntAct) [PMID 25561175].
RTN3 interacts with SMPD2 (BioGRID) [PMID 33961781]; SNX1 (IntAct/BioGRID) [PMID 25416956]; SNX19 (BioGRID) [PMID 33961781]; SPOP (IntAct/BioGRID/HPRD) [PMID 16189514]; SQSTM1 (BioGRID) [PMID 33545068]; SSR1 (BioGRID) [PMID 34079125]; STIM1 (BioGRID) [PMID 34079125]; STK26 (BioGRID) [PMID 35271311]; STX4 (BioGRID) [PMID 34079125]; SYNE3 (BioGRID) [PMID 34079125]; SYVN1 (BioGRID) [PMID 31056421]; TAF1 (BIND) [PMID 12808131]; TAX1BP1 (BioGRID) [PMID 33545068]; TBL2 (BioGRID) [PMID 33961781]; TCTN2 (IntAct/BioGRID) [PMID 26638075]; TCTN3 (IntAct/BioGRID) [PMID 26638075]; TERF1 (IntAct/BioGRID) [PMID 21044950]; TEX2 (BioGRID) [PMID 33961781]; TGOLN2 (BioGRID) [PMID 35696571]; TM9SF1 (BioGRID) [PMID 33961781]; TMEM208 (BioGRID) [PMID 33961781]; TMEM68 (BioGRID) [PMID 33961781]; TMEM70 (BioGRID) [PMID 33961781]; TMPO (BioGRID) [PMID 34079125]; TMPRSS4 (BioGRID) [PMID 34709727].
RTN3 interacts with TMT1A (BioGRID) [PMID 34079125]; TOLLIP (BioGRID) [PMID 33545068]; TP53 (BioGRID) [PMID 32807901]; TRAF6 (HPRD) [PMID 9928991]; TRIM25 (BioGRID) [PMID 29117863, 34313226]; TRIM67 (BioGRID) [PMID 36215168]; TSPAN15 (BioGRID) [PMID 33961781]; UBA52 (HPRD) [PMID 12682062]; UBB (HPRD) [PMID 12682062]; UBC (HPRD) [PMID 12682062]; UGCG (BioGRID/HPRD) [PMID 12873973]; VAPA (BioGRID) [PMID 26344197, 35271311]; VAPB (BioGRID) [PMID 35271311]; VIM (BioGRID) [PMID 34079125]; XPO1 (BioGRID) [PMID 26673895]; YIPF5 (BioGRID) [PMID 33961781]; YWHAB (BioGRID) [PMID 35271311]; YWHAG (BioGRID) [PMID 35271311]; ZNF391 (BioGRID) [PMID 25416956].
RTN3 is in a complex with ZFYVE27 (CORUM) [PMID 21976701].